Organism: Drosophila melanogaster
Source: Alliance of Genome Resources disease annotations
Evidence codes: IEA electronic annotation

Associated genes (1):
- CG7506 (uncharacterized protein): implicated via orthology, IEA based on TMEM70 (Hsa)

Disease: mitochondrial complex V (ATP synthase) deficiency nuclear type 2
A mitochondrial complex V (ATP synthase) deficiency that has material basis in mutation in the TMEM70 gene on chromosome 8q21.
Identifier: DOID:0060331
Synonyms: MC5DN2; mitochondrial complex V (ATP synthase) deficiency, TMEM70 type; neonatal mitochondrial encephalocardiomyopathy due to ATP synthase deficiency; nuclearly-encoded mitochondrial complex V (ATP synthase) deficiency 2
Parent terms: is a mitochondrial complex V (ATP synthase) deficiency; is a mitochondrial encephalomyopathy
